Disease: idiopathic juvenile osteoporosis
Species: Mus musculus
Database: Rat Genome Database disease ontology annotations
Description: An osteoporosis with no known cause that is characterized by pain in the back and extremities, walking difficulties, multiple fractures, and radiological evidence of osteoporosis.
Identifier: DOID:12559
Synonyms: childhood-onset primary osteoporosis; idiopathic osteoporosis; juvenile osteoporosis; juvenile primary osteoporosis
Parent terms: is a osteoporosis
Evidence codes: IAGP association of genotype and phenotype; ISO sequence orthology

Genes annotated directly (2):
- Mtnr1a (melatonin receptor 1A): IAGP from MouseDO
- Lrp5 (low density lipoprotein receptor-related protein 5): ISO PMID:22487062
